# factor3

Organism: Homo sapiens
Source: Harmonizome dataset GeneRIF Biological Term Annotations
Set type: biological term
Association: gene-biological term associations from literature-supported statements describing functions of genes
Measurement: association by literature curation

Genes (28):
- OPTN (optineurin)
- IL4 (interleukin 4)
- TNFRSF13C (TNF receptor superfamily member 13C)
- RIPK1 (receptor interacting serine/threonine kinase 1)
- IFNB1 (interferon beta 1)
- IRF9 (interferon regulatory factor 9)
- TBK1 (TANK binding kinase 1)
- IL13 (interleukin 13)
- RUNX3 (RUNX family transcription factor 3)
- RELA (RELA proto-oncogene, NF-kB subunit)
- ZNF143 (zinc finger protein 143)
- NFKB1 (nuclear factor kappa B subunit 1)
- STAT1 (signal transducer and activator of transcription 1)
- LRP2 (LDL receptor related protein 2)
- EP300 (EP300 lysine acetyltransferase)
- STAT6 (signal transducer and activator of transcription 6)
- CREBBP (CREB binding lysine acetyltransferase)
- TFF3 (trefoil factor 3)
- HNRNPA1 (heterogeneous nuclear ribonucleoprotein A1)
- IRF3 (interferon regulatory factor 3)
- TICAM1 (TIR domain containing adaptor molecule 1)
- PPIB (peptidylprolyl isomerase B)
- RIGI (RNA sensor RIG-I)
- HNRNPA2B1 (heterogeneous nuclear ribonucleoprotein A2/B1)
- TLR2 (toll like receptor 2)
- TLR4 (toll like receptor 4)
- TLR3 (toll like receptor 3)
- TNFAIP3 (TNF alpha induced protein 3)
